Organism: Homo sapiens
Source: miEAA, GO Annotations indirect mature

microRNAs (1):
- hsa-miR-16-5p

microRNA set: varicosity (GO:0043196)
